Gene list: regulation of tube diameter
Species: Homo sapiens
Database: Harmonizome dataset GO Biological Process Annotations 2025
Link: http://amigo.geneontology.org/amigo/term/GO:0035296
Set type: biological process
Association: gene-biological process associations from curated gene annotations
Measurement: association by literature curation

Genes (13):
- ACE (angiotensin I converting enzyme)
- ACE2 (angiotensin converting enzyme 2)
- ADCY6 (adenylate cyclase 6)
- AGTR1 (angiotensin II receptor type 1)
- GCLC (glutamate-cysteine ligase catalytic subunit)
- GCLM (glutamate-cysteine ligase modifier subunit)
- ITGB1BP1 (integrin subunit beta 1 binding protein 1)
- NANOS3 (nanos C2HC-type zinc finger 3)
- NPPB (natriuretic peptide B)
- NPR1 (natriuretic peptide receptor 1)
- ROCK1 (Rho associated coiled-coil containing protein kinase 1)
- ROCK2 (Rho associated coiled-coil containing protein kinase 2)
- SCPEP1 (serine carboxypeptidase 1)
